Gene set: Microcephaly-facial dysmorphism-ocular anomalies-multiple congenital anomalies syndrome ORPHA:521445
Species: Homo sapiens
Database: Enrichr library Orphanet Augmented 2021
Set type: genes associated with a disease
Resource: http://www.orphadata.org/

Genes (101):
CCN1 C1QTNF5 LHFPL6 THBS2 DKK3 CALD1 PARD3B COL5A2 KIRREL1 TPM1 ADAMTS12 VEGFC RBMS3 MAP1B NFATC4 DDR2 PDZRN3 COL4A1 BGN COL6A1 FSTL1 THY1 SULF1 NTM GPC6
LAMA4 CDH11 PHLDB1 PAPPA HTRA1 COL1A2 COL16A1 RGS4 COL1A1 GJA1 NID2 PARVA PTPRG BMPER SCARA3 LUM RUNX1T1 FERMT2 COL12A1 SLIT2 ANTXR1 FAT4 FN1 COL3A1 LRCH2
GLI3 TENM3 FBN1 PCDH18 LOX ADGRL2 EDNRA POSTN DPYSL3 SRPX LMOD1 PLAT SPOCK1 FIBIN MMP2 PXDN GPR176 EDIL3 GLT8D2 ADGRL4 PTPN21 FAP FRMD6 EFEMP1 CCN2
SYDE1 ISLR PRICKLE2 MEDAG COL4A2 HMCN1 SFRP1 ADAMTSL1 CACNA2D1 TRPC4 LOXL2 ANGPTL2 LAMB1 COL5A1 ADAMTS1 CAVIN1 PRRX1 FBXL7 MPDZ PRKG1 TMEM47 PDGFRA IGFBP5 FLNC SNAI2
CCDC80
